# ubc13

Organism: Homo sapiens
Source: Harmonizome dataset GeneRIF Biological Term Annotations
Set type: biological term
Association: gene-biological term associations from literature-supported statements describing functions of genes
Measurement: association by literature curation

Genes (20):
MAPK9 NFKB1 TRAF2 TRAF6 UBE2D3 OTUB1 GHR ARIH2 STUB1 UBE2D1 RNF168 UBE2V1 TP53 UBE2V2 UBE2N MAP4K5 TNF ISG15 RNF8 BCL10
